secondary heart field specification
Homo sapiens, Gene Ontology annotations

The process that results in the delineation of a specific region of the lateral mesoderm into the area which will form the majority of the mesodermal component of the right ventricle, arterial pole (outflow tract) and venous pole (inflow tract).

Identifier: GO:0003139
Synonyms: second heart field specification; SHF specification
Parent terms: is a heart field specification
Aspect: biological process
Evidence codes: IEA electronic annotation; IMP mutant phenotype; ISS sequence or structural similarity

Genes annotated directly (8):
- WNT11 (Wnt family member 11): involved in, IEA
- WNT5A (Wnt family member 5A): involved in, IEA
- FOXH1 (forkhead box H1): involved in, ISS; IEA
- MESP1 (mesoderm posterior bHLH transcription factor 1): involved in, ISS; IEA
- BMP4 (bone morphogenetic protein 4): involved in, IMP PMID:20702560
- LRP2 (LDL receptor related protein 2): involved in, ISS; IEA
- ISL1 (ISL LIM homeobox 1): involved in, IMP PMID:20520780
- MEF2C (myocyte enhancer factor 2C): involved in, ISS
